enlarged lateral ventricles
Mus musculus, Mouse Genome Informatics, Mammalian Phenotype annotations of single-gene genotypes

increased size of the cavity in each of the cerebral hemispheres derived from the cavity of the embryonic neural tube; they are separated from each other by the septum pellucidum, and each communicates with the third ventricle by the foramen of Monro, through which also the choroid plexuses of the lateral ventricles become continuous with that of the third ventricle

Identifier: MP:0008535
Synonyms: increased lateral ventricle size
Parent terms: is a abnormal lateral ventricle morphology; is a enlarged brain ventricles

Genes whose perturbation gives this phenotype (84):
- Bbs1 (Bardet-Biedl syndrome 1): Bbs1<tm1Vcs>/Bbs1<tm1Vcs> PMID:18032602
- Rnd3 (Rho family GTPase 3): Rnd3<Gt(IST12405G10)Tigm>/Rnd3<Gt(IST12405G10)Tigm> PMID:23630292
- Tsku (tsukushi, small leucine rich proteoglycan): Tsku<tm1Koth>/Tsku<tm1Koth> PMID:21055390
- Lrrc4b (leucine rich repeat containing 4B): Lrrc4b<tm1Lex>/Lrrc4b<tm1Lex> PMID:31166939
- Eif4h (eukaryotic translation initiation factor 4H): Eif4h<Gt(Ex279)Byg>/Eif4h<Gt(Ex279)Byg> PMID:22234171
- Vangl2 (VANGL planar cell polarity 2): Vangl2<Lp>/Vangl2<+> PMID:923728; Vangl2<Lp>/Vangl2<+> PMID:4230658
- Bbs2 (Bardet-Biedl syndrome 2): Bbs2<tm1Vcs>/Bbs2<tm1Vcs> PMID:18032602
- Map1b (microtubule-associated protein 1B): Map1b<Gt(IRESBetageo)2Pgr>/Map1b<Gt(IRESBetageo)2Pgr> PMID:11085878
- Pdcd6ip (programmed cell death 6 interacting protein): Pdcd6ip<tm1.2Adz>/Pdcd6ip<tm1.2Adz> PMID:27336173
- Htt (huntingtin): Htt<tm6Mem>/Htt<tm8Mem> PMID:11709539; Htt<tm1Mem>/Htt<tm6Mem> PMID:11709539
- Npas3 (neuronal PAS domain protein 3): Npas3<tm1Ewb>/Npas3<tm1Ewb> PMID:16190882
- Fgfr2 (fibroblast growth factor receptor 2): Fgfr2<tm2Ewj>/Fgfr2<+> PMID:20077479
- Bloc1s2 (biogenesis of lysosomal organelles complex-1, subunit 2): Bloc1s2<tm1Wli>/Bloc1s2<tm1Wli> PMID:27719760
- Bbs7 (Bardet-Biedl syndrome 7): Bbs7<tm1Vcs>/Bbs7<tm1Vcs> PMID:23572516
- Jhy (junctional cadherin complex regulator): Jhy<Tg(Dlk1-lacZ)#aJvs>/Jhy<Tg(Dlk1-lacZ)#aJvs> PMID:23906841
- Atxn1l (ataxin 1-like): Atxn1l<tm2.1Hzo>/Atxn1l<tm2.1Hzo> PMID:22014525
- Thap11 (THAP domain containing 11): Thap11<em1Poche>/Thap11<em1Poche> PMID:35013307
- Usp18 (ubiquitin specific peptidase 18): Usp18<tm1Dez>/Usp18<tm1Dez> PMID:12208842
- Katnip (katanin interacting protein): Katnip<Gt(RRG309)Byg>/Katnip<Gt(RRG309)Byg> PMID:26714646
- Clcn3 (chloride channel, voltage-sensitive 3): Clcn3<tm1Lamb>/Clcn3<tm1Lamb> PMID:12470859
- Chl1 (cell adhesion molecule L1-like): Chl1<tm1Mtg>/Chl1<tm1Mtg> PMID:12391163
- Lztfl1 (leucine zipper transcription factor-like 1): Lztfl1<tm1e(KOMP)Wtsi>/Lztfl1<tm1e(KOMP)Wtsi> PMID:26216965
- Trip6 (thyroid hormone receptor interactor 6): Trip6<tm1.2Pher>/Trip6<tm1.2Pher> PMID:34620853
- Csf1r (colony stimulating factor 1 receptor): Csf1r<tm1Ers>/Csf1r<+> PMID:25497733
- Odad3 (outer dynein arm docking complex subunit 3): Odad3<tm1b(EUCOMM)Hmgu>/Odad3<tm1b(EUCOMM)Hmgu> PMID:31383820
- Ak7 (adenylate kinase 7): Ak7<Tg(tetO-Hmox1)67Sami>/Ak7<Tg(tetO-Hmox1)67Sami> PMID:18776131
- Aspa (aspartoacylase): Aspa<nur7>/Aspa<nur7> PMID:18987190
- Aff3 (AF4/FMR2 family, member 3): Aff3<tm1a(EUCOMM)Wtsi>/Aff3<tm1a(EUCOMM)Wtsi> PMID:33961779
- Zfp423 (zinc finger protein 423): Zfp423<Gt(XB409)Byg>/Zfp423<Gt(XB409)Byg> PMID:17524391; Zfp423<tm1Reed>/Zfp423<tm1Reed> PMID:17524391
- Sox2 (SRY (sex determining region Y)-box 2): Sox2<tm2Skn>/Sox2<tm3Skn> PMID:15240551
- Nrdc (nardilysin convertase): Nrdc<tm1Eiin>/Nrdc<tm1Eiin> PMID:19935654; Nrdc<tm1Eiin>/Nrdc<+> PMID:19935654
- Ap4e1 (adaptor-related protein complex AP-4, epsilon 1): Ap4e1<tm1a(KOMP)Wtsi>/Ap4e1<tm1a(KOMP)Wtsi> PMID:23870131
- Atp1b2 (ATPase, Na+/K+ transporting, beta 2 polypeptide): Atp1b2<tm1Msch>/Atp1b2<tm1Msch> PMID:7525597
- Zc3h14 (zinc finger CCCH type containing 14): Zc3h14<tm1d(KOMP)Wtsi>/Zc3h14<tm1d(KOMP)Wtsi> PMID:28666327
- Cd247 (CD247 antigen): Cd247<tm1Lov>/Cd247<tm1Lov> PMID:11118151
- Bbs5 (Bardet-Biedl syndrome 5): Bbs5<tm1a(EUCOMM)Wtsi>/Bbs5<tm1a(EUCOMM)Wtsi> PMID:33560420
- Vac14 (Vac14 homolog (S. cerevisiae)): Vac14<Gt(RRP155)Byg>/Vac14<Gt(RRP155)Byg> PMID:17956977
- Arfgef1 (ARF guanine nucleotide exchange factor 1): Arfgef1<Gt(CSH465)Byg>/Arfgef1<Gt(CSH465)Byg> PMID:28414797
- Pde11a (phosphodiesterase 11A): Pde11a<tm1Dgen>/Pde11a<tm1Dgen> PMID:20404172
- Fzd3 (frizzled class receptor 3): Fzd3<tm1Nat>/Fzd3<tm1Nat> PMID:12351730
- Ank2 (ankyrin 2, brain): Ank2<tm1Bnt>/Ank2<tm1Bnt> PMID:9832558
- Eml1 (echinoderm microtubule associated protein like 1): Eml1<tm1.2Ics>/Eml1<tm1.2Ics> PMID:31173351
- Immt (inner membrane protein, mitochondrial): Immt<Gt(AW0256)Wtsi>/Immt<+> PMID:36974636
- Slc25a12 (solute carrier family 25 (mitochondrial carrier, Aralar), member 12): Slc25a12<Gt(OST123999)Lex>/Slc25a12<Gt(OST123999)Lex> PMID:15987682
- p23-ST1: p23-ST1/p23-ST1 PMID:19924295
- Hoatz (HOATZ cilia and flagella associated protein): Hoatz<em1Seta>/Hoatz<em1Seta> PMID:32248064
- Ppm1l (protein phosphatase 1 (formerly 2C)-like): Ppm1l<tm1Tkoba>/Ppm1l<tm1Tkoba> PMID:27680501
- Drc2 (dynein regulatory complex subunit 2): Ccdc65<em11Gpt>/Ccdc65<em11Gpt> PMID:35844805
- Spag17 (sperm associated antigen 17): Spag17<tm1d(KOMP)Wtsi>/Spag17<tm1d(KOMP)Wtsi> PMID:23418344
- Arid1b (AT-rich interaction domain 1B): Arid1b<em1Iha>/Arid1b<+> PMID:28867767
- Fes (Fes proto-oncogene, tyrosine kinase): Fes<tm2Mcs>/Fes<+> PMID:11977979
- Kdm4b (lysine (K)-specific demethylase 4B): Kdm4b<tm1a(EUCOMM)Wtsi>/Kdm4b<+> PMID:33232677
- Tuba1a (tubulin, alpha 1A): Tuba1a<em1Rstot>/Tuba1a<em1Rstot> PMID:31386652; Tuba1a<em2Rstot>/Tuba1a<em2Rstot> PMID:31386652; Tuba1a<quas>/Tuba1a<quas> PMID:31386652; 1 more
- Wasf1 (WASP family, member 1): Wasf1<Gt(VICTR37)1Kwak>/Wasf1<Gt(VICTR37)1Kwak> PMID:12716942
- Arl2bp (ADP-ribosylation factor-like 2 binding protein): Arl2bp<em1Visu>/Arl2bp<em1Visu> PMID:31425546
- Bicd2 (BICD cargo adaptor 2): Bicd2<tm1.1Hgrd>/Bicd2<tm1.1Hgrd> PMID:24614806
- Efcab3 (EF-hand calcium binding domain 3): Efcab3<em1(IMPC)Wtsi>/Efcab3<em1(IMPC)Wtsi> PMID:30275530
- Nfix (nuclear factor I/X): Nfix<tm1.1Rmg>/Nfix<tm1.1Rmg> PMID:18477394
- Cables1 (CDK5 and Abl enzyme substrate 1): Cables1<Tg(CAG-rtTA,CAG-tTS)138Utr>/Cables1<+> PMID:20967545
- Ptpn9 (protein tyrosine phosphatase, non-receptor type 9): Ptpn9<tm1Dny>/Ptpn9<tm1Dny> PMID:16330817
- Rsph9 (radial spoke head 9 homolog (Chlamydomonas)): Rsph9<em1Jwji>/Rsph9<em1Jwji> PMID:32709945
- Ncald (neurocalcin delta): Ncald<tm1.1(KOMP)Vlcg>/Ncald<tm1.1(KOMP)Vlcg> PMID:30853885
- B4galt2 (UDP-Gal:betaGlcNAc beta 1,4- galactosyltransferase, polypeptide 2): B4galt2<tm1Masn>/B4galt2<tm1Masn> PMID:19265195
- Cdon (cell adhesion associated, oncogene regulated): Cdon<tm1Rsk>/Cdon<tm1Rsk> PMID:16648472; Cdon<tm2Rsk>/Cdon<tm2Rsk> PMID:16648472
- Dnah5 (dynein, axonemal, heavy chain 5): Dnah5<Tg1Htz>/Dnah5<Tg1Htz> PMID:11912187
- Zic2 (zinc finger protein of the cerebellum 2): Zic2<tm1Jaru>/Zic2<+> PMID:22355535
- Cacna1c (calcium channel, voltage-dependent, L type, alpha 1C subunit): Cacna1c<tm2Itl>/Cacna1c<+> PMID:24371506
- Aspm (abnormal spindle microtubule assembly): Aspm<tm1.2Kxi>/Aspm<tm1.2Kxi> PMID:24220505
- Mkks (McKusick-Kaufman syndrome): Mkks<tm1Vcs>/Mkks<tm1Vcs> PMID:18032602
- Wdfy3 (WD repeat and FYVE domain containing 3): Wdfy3<disc>/Wdfy3<disc> PMID:25198012
- Dscam (DS cell adhesion molecule): Dscam<del17>/Dscam<del17> PMID:21904980; Dscam<3J>/Dscam<3J> PMID:23300735
- Clxn (calaxin): Clxn<tm1.1Osb>/Clxn<tm1.1Osb> PMID:31240264
- Hsf2 (heat shock factor 2): Hsf2<tm1Mmr>/Hsf2<tm1Mmr> PMID:12032072
- Dnaaf2 (dynein, axonemal assembly factor 2): Dnaaf2<tm1.1Mkis>/Dnaaf2<tm1.1Mkis> PMID:23525783
- Ccdc39 (coiled-coil domain containing 39): Ccdc39<prh>/Ccdc39<tm1a(KOMP)Wtsi> PMID:29317443
- Lbr (lamin B receptor): Lbr<Gt(XE569)Byg>/Lbr<Gt(XE569)Byg> PMID:18621876
- Phgdh (3-phosphoglycerate dehydrogenase): Phgdh<tm1.1Shfu>/Phgdh<tm1.1Shfu> PMID:14645240
- Sdccag8 (serologically defined colon cancer antigen 8): Sdccag8<tm1e(EUCOMM)Wtsi>/Sdccag8<tm1e(EUCOMM)Wtsi> PMID:25088364
- Hsd17b2 (hydroxysteroid (17-beta) dehydrogenase 2): Hsd17b2<tm1Mpo>/Hsd17b2<tm1Mpo> PMID:18048640
- Asns (asparagine synthetase): Asns<tm1a(EUCOMM)Wtsi>/Asns<tm1a(EUCOMM)Wtsi> PMID:24139043
- Fscn1 (fascin actin-bundling protein 1): Fscn1<Gt(OST124903)Lex>/Fscn1<Gt(OST124903)Lex> PMID:19343791
- Prickle1 (prickle planar cell polarity protein 1): Prickle1<tm1.2Asw>/Prickle1<tm1.2Asw> PMID:25190059
- Bbs4 (Bardet-Biedl syndrome 4): Bbs4<tm1Vcs>/Bbs4<tm1Vcs> PMID:18032602
- Adgra2 (adhesion G protein-coupled receptor A2): Adgra2<tm1.1Vlcg>/Adgra2<tm1.1Vlcg> PMID:21282641; Adgra2<tm1.2Bstc>/Adgra2<tm1.2Bstc> PMID:21421844
